Organism: Homo sapiens
Source: ChEA3 tissue library, upper GI
Content: genes co-expressed with the factor in samples of this tissue

Co-expressed genes (300):
CAV3, CCNB2P1, LCE2B, OR7E154P, UNGP1, RP11-196I18.3, RSL24D1P8, SALL4P5, ZNF385B, RP11-632K20.7, CTD-2369P2.10, CXADR, RP11-641C17.2, RPL21P135, TIGD2, NAP1L1P3, ZNF648, RP11-777F6.3, RP11-211A18.2, WI2-89927D4.1, SUCLG2, CYP2C9, ASPA, ZNG1B, IL10,
PDE6A, RP11-553N16.1, LRRC9, MST1L, ALKBH6, HMGN1P38, POGK, CTC-260E6.9, RPS26P47, TEDDM1, NCR1, BIN3, GSTA1, CEACAM22P, ERG28, RP11-486M3.3, TLK1, RPS7P5, RPL17P33, TMEM41B, RP11-83M16.3, SPDYE1, LRRK2, YIPF7, HMGB1P20,
ALG10B, IL12B, ZNF398, CNIH4, RPS26P3, SIMC1, HOOK2, ROM1, RPL21P108, RP11-301M17.1, CT45A11P, RP11-26H16.1, ENOSF1, RP11-686D22.3, HNRNPH2, RP11-157F20.1, GINS3, RP11-1277A3.2, SVIP, RP4-583P15.15, SLC68A2P, ATP6V1G1P7, UFM1, PHF8, YDJC,
NAGS, SMARCA1, ZNF138, AC107982.4, CLCNKB, RPS27P18, HNRNPA0, CNTN2, AC108868.3, ATP6V0E2, RPS26P21, RP5-878I13.1, SEPTIN14P12, COQ6, C9orf72, CNPY1, SLC29A2, C1DP2, ZSWIM2, IRGM, RPS12P2, CSTF3, LRRC53, SMG9, RP11-1023L17.2,
CYP20A1, CT45A7, HS6ST2, ATP6V1C2, PIGX, DNPEP, PHYKPL, AC016712.2, CCNF, NPM1P9, GOLGA6L5P, NLRP5, TMEM223, GNRH1, RP11-333E13.4, CXCR2P1, RP11-587D21.1, HSPA8P19, MESD, RFC1, SEC63P1, SERINC5, AGAP6, GAS2L3, RP4-612B18.1,
PREP, RPL37AP8, TCERG1, NOXO1, CDRT4, RNF135, ZNF454, RIBC1, TMEM98, CYP4V2, ANKRD35, CBX1P3, CUL5, LIX1L, DYNLT2, AC104451.2, CALHM1, AC073264.10, RP11-162A23.5, GPR4, DNAJB7, RP11-667M19.1, PVRIG, ZBTB12, CA8,
ECH1, EDEM3, ANKS1A, TYW1B, ERICH1, CCDC66, YES1P1, MTCO2P19, MYOZ3, SLC18A2, GATA6, ZC3H3, GARNL3, HSPD1P11, INO80B-WBP1, FOXQ1, RP3-417G15.1, SFTPD, NAA16, DCP1B, HOMER3, OVOL2, CWC27, TLCD4, PREPL,
PHF12, EPB41L2, PLA2G6, LRP6, TPTE2P2, ZNF548, TTC14, MAP3K7, FHDC1, HSD17B4, PRCD, GCNT2, GLYAT, CCDC183, RP11-471L13.3, RHBG, AIMP1P1, RCN2, RBM25, LIG3, AL592183.1, RP11-744K17.8, PRKAB1, ROCK2, SLC38A11,
TUT1, SMYD2, RPSAP75, H2AC19, PNMA3, ZNF197, RP11-346D6.4, RP11-374M1.9, ARPIN, UBQLN4, WI2-2373I1.1, P2RY4, RPS6, RP11-279E1.1, CKMT2, RP11-295P9.2, RP11-390K5.1, LARP1BP3, AFG2A, ARHGAP17, RBM39, ANXA10, MTATP6P3, CXorf58, SLC19A2,
GCFC2, NUP62, ENKD1, ZFP30, RPS7P7, METTL15, AFM, BTLA, CGB1, RP5-961K14.2, RPS10P2, B3GNT3, ATP5PB, RBP4, DIPK1C, LRRC75A, MRPS5, ETFB, UNC50, GJD4, UTP25, SYCP3, CTC-543D15.1, AMD1P3, R3HDML,
HNRNPA3P4, AC006195.2, SLC66A3, C1D, MASTL, NCOR1, FAR1, ELP6, CBLC, H3-5, DDX18P6, CCNT2, VN1R82P, PGM5P4, SOWAHC, TEX35, CTD-2410N18.5, COL13A1, ZNF431, ATP11C, TRIM66, RPL21P104, MTA3, RNPC3, PDE6B,
TAMM41, TMEM141, RMDN1, RBP7, NPIPP1, HES1, CTXN3, TSGA13, SBDSP1, VGLL1, FAM209B, EIF2B5, CREB3L1, ZNF382, SCNN1G, AL023806.1, AGPAT5, NDUFAF7, ZNRF1, C12orf56, C1GALT1, SLC39A9, RP11-203I16.7, PPFIBP2, LLNLR-285B5.1

Transcription factor: ZNF514 (zinc finger protein 514)
